rsf complex
Homo sapiens, Harmonizome dataset COMPARTMENTS Text-mining Protein Localization Evidence Scores

An ISWI complex that contains an ATPase subunit of the ISWI family (SNF2H in mammals) and an RSF1 homolog. It mediates nucleosome deposition and generates regularly spaced nucleosome arrays. In mammals, RSF is involved in regulation of transcription from RNA polymerase II promoters). (Gene Ontology, GO_0031213)

Set type: cellular component
Association: protein-cellular component associations from automated text-mining of biomedical literature
Measurement: association by text-mining

Genes (12):
- SMARCA5 (SNF2 related chromatin remodeling ATPase 5)
- RSF1 (remodeling and spacing factor 1)
- STRA13
- FANCI (FA complementation group I)
- CENPA (centromere protein A)
- STN1 (STN1 subunit of CST complex)
- ATM (ATM serine/threonine kinase)
- CENPS (centromere protein S)
- RPA2 (replication protein A2)
- FANCD2 (FA complementation group D2)
- RAD51 (RAD51 recombinase)
- ATP11A (ATPase phospholipid transporting 11A)
